Organism: Xenopus tropicalis
Source: Gene Ontology annotations
Aspect: biological process
Evidence codes: IBA biological aspect of ancestor; IEA electronic annotation

Genes annotated directly (3):
- cep120 (centrosomal protein 120kDa): acts upstream of or within, IEA
- cep131 (centrosomal protein 131kDa): involved in, IBA
- npm1 (nucleophosmin (nucleolar phosphoprotein B23, numatrin)): involved in, IBA

Further genes annotated to more specific terms (11):
- alms1
- c7h10orf90 (chromosome 7 C10orf90 homolog)
- ccnf (cyclin F)
- cdk5rap2 (CDK5 regulatory subunit associated protein 2)
- cep295 (centrosomal protein 295)
- cep76 (centrosomal protein 76kDa)
- plk4 (polo like kinase 4)
- ppp1r35 (protein phosphatase 1 regulatory subunit 35)
- rock2 (Rho-associated, coiled-coil containing protein kinase 2)
- saxo6 (stabilizer of axonemal microtubules 6)
- spice1 (spindle and centriole associated protein 1)

GO term: regulation of centrosome duplication
Any process that modulates the frequency, rate or extent of centrosome duplication. Centrosome duplication is the replication of a centrosome, a structure comprised of a pair of centrioles and peri-centriolar material from which a microtubule spindle apparatus is organized.
Identifier: GO:0010824
Parent terms: is a regulation of centrosome cycle
Regulates: regulates centrosome duplication
Child terms with annotated genes: positive regulation of centrosome duplication (1); negative regulation of centrosome duplication (3); regulation of centriole replication (10)
